Gene set: 15976005-Table3
Species: Homo sapiens
Database: Harmonizome dataset GeneSigDB Published Gene Signatures
Study: PMID:15976005
Link: http://genesigdb.org/genesigdb/signaturedetail.jsp?signatureId=15976005-Table3
Set type: PubMedID
Association: gene-PubMedID associations by PubMedID of publication reporting gene signature
Measurement: association by data aggregation

Genes (76):
ABCC5, ACO1, ADM, AKR1C1, AKTIP, ALDH1A3, ALDH7A1, AP2S1, ARID4B, ASS1, AZGP1, BST2, CA12, CASR, CCNG2, CDC42BPA, CDH12, CITED2, CKAP4, CNPY2, DDT, EDN1, EFEMP1, EIF2AK2, ENDOG,
ENPP1, ENSA, EPAS1, ERBB2, FAM135B, FLOT2, FXYD3, GGT1, GLUD1, GMPR, GPR160, GRB2, GRK4, ICAM1, ID3, IFI27, ITGB4, KNTC1, KRT18, KYNU, LRRC23, LYSET, NFKB1, NHERF1, NLRP1,
NPFF, NUCLEOLIN, OAS1, ODC1, PANK3, PCDHGC3, PDGFA, PFN2, PIM2, PNISR, PPP1R2, PRKAB1, PSG9, PSMB8, RABGAP1L, RELB, S100A8, SCOC, SDC1, ST6GALNAC2, TCEAL1, TRIO, UBE2L6, VCL, VIPR1,
YPEL1
